Disease: Loeys-Dietz Syndrome
Species: Homo sapiens
Database: DisGeNET, all sources
UMLS: C2697932
Class: Disease or Syndrome

Score 0.3 or more (7):
TGFBR1, TGFBR2, TGFB2, SMAD3, TGFB3, COL3A1, SMAD2

Score 0.1 to 0.3 (1):
FBN1

Score below 0.1, mostly text-mined (12):
- ELN (elastin)
- TGFB1 (transforming growth factor beta 1)
- AGT (angiotensinogen)
- AKT1 (AKT serine/threonine kinase 1)
- CNC2 (Carney complex type 2, multiple neoplasia and lentiginosis)
- IDUA (alpha-L-iduronidase)
- PRKAR1A (protein kinase cAMP-dependent type I regulatory subunit alpha)
- SLC8A1 (solute carrier family 8 member A1)
- GREM1 (gremlin 1, DAN family BMP antagonist)
- SLC2A11 (solute carrier family 2 member 11)
- SLC2A10 (solute carrier family 2 member 10)
- SHF (Src homology 2 domain containing F)
